# interneuron migration (GO:1904936)

Organism: Rattus norvegicus
Source: miEAA, GO Annotations indirect mature

microRNAs (2):
- rno-miR-139-5p
- rno-miR-124-3p
